# nuclear-transcribed mRNA catabolic process, non-stop decay

Organism: Bos taurus
Source: Gene Ontology annotations
Aspect: biological process
Evidence codes: IEA electronic annotation

The chemical reactions and pathways resulting in the breakdown of the transcript body of a nuclear-transcribed mRNA that is lacking a stop codon.

Genes annotated directly (3):
- PELO (pelota mRNA surveillance and ribosome rescue factor): involved in, IEA
- ANGEL1 (angel homolog 1): involved in, IEA
- N4BP2 (NEDD4 binding protein 2): involved in, IEA

Identifier: GO:0070481
Synonyms: non-stop decay; non-stop mRNA decay; nonstop mRNA decay; nuclear-transcribed mRNA breakdown, non-stop decay; nuclear-transcribed mRNA catabolism, non-stop decay; nuclear-transcribed mRNA degradation, non-stop decay
Parent terms: is a nuclear-transcribed mRNA catabolic process
